OMIM Gene-Disease Associations
Organism: Homo sapiens
Source: Harmonizome
Disease- or phenotype-causing gene mutations for heritable human diseases or phenotypes curated from biomedical publications

migraine, familial hemiplegic: MGR6
spermatogenic failure, y-linked, 1: DELYQ11
orofacial cleft 13: OFC13
{diabetes mellitus, type 1, susceptibility to}: OAS1
{opioid dependence, susceptibility to, 1}: ODS1
dystonia, early-onset atypical, with myoclonic features: TOR1A
cone dystrophy-3: GUCA1A
male germ cell tumor: MGCT
{psoriasis susceptibility 3}: PSORS3
tooth agenesis, selective, 4: WNT10A
hypodysfibrinogenemia, congenital: FGA
ocular albinism, type i, nettleship-falls type: GPR143
{celiac disease, susceptibility to, 6}: CELIAC6
{systemic lupus erythematosus, resistance to}: TLR5
{multiple sclerosis, susceptibility to, 1}: HLA-DQB1, HLA-DRB1
immunodeficiency 29, mycobacteriosis: IL12B
pyruvate dehydrogenase e1-alpha deficiency: PDHA1
{obesity, susceptibility to, bmiq4}: UCP2
{schizophrenia, susceptibility to, 17}: NRXN1
ectodermal dysplasia/skin fragility syndrome: PKP1
thrombophilia due to protein c deficiency, autosomal dominant: PROC
?laryngeal adductor paralysis: LAP
hypofibrinogenemia, congenital: FGB, FGG
microcephaly 9, primary, autosomal recessive: CEP152
macrocephaly/megalencephaly syndrome, autosomal recessive: TBC1D7
?retinal cone dystrophy-1: RCD1
{malaria, severe, resistance to}: CR1
cholestasis, benign recurrent intrahepatic, 2: ABCB11
combined sap deficiency: PSAP
mannosidosis, alpha-, types i and ii: MAN2B1
